# C34F6.9 (USP domain-containing protein) (part 1 of 2)

Organism: Caenorhabditis elegans
Source: GTRD 18.06
Method: at least one ChIP-seq meta-cluster of the factor in the promoter, -1000 to +100 bp from the transcription start site

Bound genes (4121):
21ur-10002, 21ur-10079, 21ur-10205, 21ur-10208, 21ur-10291, 21ur-10332, 21ur-10433, 21ur-10524, 21ur-10547, 21ur-10581, 21ur-10611, 21ur-10710, 21ur-10890, 21ur-10927, 21ur-11063, 21ur-11151, 21ur-11168, 21ur-11261, 21ur-11384, 21ur-1139, 21ur-11396, 21ur-11529, 21ur-11589, 21ur-11598, 21ur-11604,
21ur-11631, 21ur-11826, 21ur-11966, 21ur-11978, 21ur-12090, 21ur-12119, 21ur-12120, 21ur-12242, 21ur-12264, 21ur-12279, 21ur-12294, 21ur-12373, 21ur-12378, 21ur-12380, 21ur-12468, 21ur-12499, 21ur-12532, 21ur-1261, 21ur-12756, 21ur-12793, 21ur-12794, 21ur-12798, 21ur-12807, 21ur-12859, 21ur-12913,
21ur-12960, 21ur-13014, 21ur-13046, 21ur-13138, 21ur-13202, 21ur-13227, 21ur-13274, 21ur-13301, 21ur-13444, 21ur-13468, 21ur-13480, 21ur-13550, 21ur-1357, 21ur-13616, 21ur-13651, 21ur-13673, 21ur-1368, 21ur-13723, 21ur-13751, 21ur-13979, 21ur-14023, 21ur-14025, 21ur-14027, 21ur-14129, 21ur-14295,
21ur-14312, 21ur-14317, 21ur-14492, 21ur-14516, 21ur-14646, 21ur-14662, 21ur-14704, 21ur-14724, 21ur-14793, 21ur-14806, 21ur-14810, 21ur-14951, 21ur-150, 21ur-15024, 21ur-15028, 21ur-15064, 21ur-15068, 21ur-15099, 21ur-15178, 21ur-15210, 21ur-15257, 21ur-15445, 21ur-15670, 21ur-1645, 21ur-1694,
21ur-1867, 21ur-2072, 21ur-2237, 21ur-2239, 21ur-2361, 21ur-2427, 21ur-270, 21ur-2888, 21ur-3019, 21ur-3045, 21ur-3285, 21ur-3402, 21ur-3500, 21ur-3718, 21ur-3824, 21ur-3838, 21ur-3864, 21ur-3962, 21ur-3995, 21ur-409, 21ur-4225, 21ur-4615, 21ur-4621, 21ur-4913, 21ur-5114,
21ur-5279, 21ur-5389, 21ur-5528, 21ur-5629, 21ur-5825, 21ur-5867, 21ur-6144, 21ur-62, 21ur-6245, 21ur-6279, 21ur-6358, 21ur-6379, 21ur-6396, 21ur-6489, 21ur-6496, 21ur-6499, 21ur-6510, 21ur-6602, 21ur-6651, 21ur-6659, 21ur-6661, 21ur-6692, 21ur-6715, 21ur-6721, 21ur-6749,
21ur-7010, 21ur-7157, 21ur-7216, 21ur-7264, 21ur-7304, 21ur-7327, 21ur-7600, 21ur-7725, 21ur-7760, 21ur-7817, 21ur-7899, 21ur-7955, 21ur-8003, 21ur-8056, 21ur-8200, 21ur-8258, 21ur-844, 21ur-847, 21ur-8481, 21ur-863, 21ur-8646, 21ur-8660, 21ur-8662, 21ur-8702, 21ur-8766,
21ur-8796, 21ur-8835, 21ur-8837, 21ur-8844, 21ur-8870, 21ur-8889, 21ur-8911, 21ur-8961, 21ur-9015, 21ur-9318, 21ur-9319, 21ur-932, 21ur-944, 21ur-9639, 21ur-9682, 21ur-97, 21ur-9930, 21ur-9987, aakb-2, aakg-5, aars-1, aars-2, aat-3, aatf-1, abce-1,
abcf-1, abcf-2, abcf-3, abhd-11.2, abhd-12, abhd-5.1, abhd-5.2, abi-1, abtm-1, abu-13, acaa-2, acbp-6, acc-4, acdh-12, acdh-9, acin-1, acl-1, acl-2, acl-6, aco-1, aco-2, acs-12, acs-16, acs-17, acs-19,
acs-2, acs-21, acs-4, act-1, act-2, acy-1, acy-3, adm-4, adpr-1, adr-1, aex-6, agef-1, agl-1, agt-2, AH10.8, AH9.7, aha-1, ahcy-1, ahsa-1, aip-1, aipl-1, air-2, aka-1, akap-1, akap-17A,
akir-1, akt-2, aldo-1, alg-2, alg-5, algn-10, algn-13, algn-14, algn-5, algn-6, alh-1, alh-12, alh-6, alh-8, alh-9, allo-1, alx-1, aly-2, aly-3, ama-1, aman-2, amph-1, amx-3, anc-1, ani-1,
anmt-1, anr-20, anr-38, anr-43, anr-45, ant-1.1, apb-1, apg-1, apm-3, app-1, aps-1, aps-2, aps-3, aqp-10, aqp-9, arf-1, arf-6, ari-1.4, arid-1, arle-14, arp-1, arp-11, arrd-13, arrd-18, arrd-19,
arrd-20, arrd-21, arv-1, arx-2, arx-5, arx-6, arx-7, asb-2, asg-1, asg-2, ash-2, asna-2, aspm-1, atad-3, atf-4, atf-6, atfs-1, atg-13, atg-16.1, atg-16.2, atg-18, atg-3, atg-9, atgp-1, athp-1,
atm-1, atn-1, atp-1, atp-2, atp-3, atp-4, atp-5, attf-2, attf-3, attf-5, atx-2, ave-1, avr-14, azin-1, B0024.11, B0035.15, B0035.19, B0035.3, B0041.8, B0041.9, B0205.12, B0205.8, B0205.9, B0207.6, B0212.7,
B0212.t1, B0228.1, B0228.6, B0250.15, B0250.19, B0250.5, B0280.9, B0284.3, B0285.3, B0303.4, B0303.7, B0334.12, B0334.17, B0350.80, B0350.84, B0361.11, B0361.13, B0365.10, B0379.6, B0393.10, B0393.12, B0412.6, B0412.7, B0432.10, B0457.2,
B0464.6, B0464.9, B0491.6, B0495.5, B0495.9, B0507.2, B0511.12, B0511.17, B0523.6, B0524.6, B0546.4, baf-1, bag-1, bath-10, bath-25, bath-36, bath-38, bath-40, bath-41, bath-42, bca-2, bcat-1, bckd-1A, bcl-7, bcmo-2,
bir-1, bir-2, bli-4, bli-6, bmy-1, bop-1, bra-1, bra-2, brc-1, brc-2, bre-1, bre-4, btbd-10, btf-1, bub-1, bud-31, C01A2.4, C01B10.48, C01B10.49, C01B10.9, C01F6.14, C01F6.15, C01G10.10, C01G10.7, C01G10.9,
C01G8.10, C02B10.3, C02B10.4, C02B10.72, C02B4.3, C02B4.t1, C02B8.6, C02C6.7, C02D5.2, C02F4.5, C02F5.12, C03A3.2, C03A3.8, C03A3.t1, C03B1.16, C03H5.3, C03H5.5, C04A11.2, C04A11.t1, C04A2.11, C04A2.t1, C04C11.8, C04G6.12, C04G6.2, C05B10.19,
C05C10.3, C05D11.13, C05D2.13, C05D2.16, C05D2.17, C05G6.t1, C06A1.4, C06A1.9, C06A12.3, C06A5.3, C06A6.14, C06A6.2, C06B3.6, C06B3.7, C06B8.15, C06B8.t3, C06G1.t1, C06G4.t1, C07D10.5, C07E3.9, C07H6.2, C07H6.9, C08B6.8, C08D8.3, C08D8.6,
C08F1.8, C08F8.13, C08F8.9, C08H9.16, C09B7.2, C09E7.4, C09E7.7, C09G5.7, C09H10.11, C09H10.13, C09H10.5, C10C6.8, C10F3.15, C10F3.16, C10G11.6, C10G8.9, C11D2.4, C13F10.1, C13F10.7, C13G3.6, C13G3.8, C14A11.5, C14A11.9, C14B1.2, C14B1.3,
C14B9.10, C14B9.13, C14B9.14, C14B9.t1, C14B9.t2, C14F11.15, C14F11.26, C14F11.29, C14F11.31, C14F11.t1, C14F5.10, C14F5.11, C15C6.3, C15F1.15, C15H11.11, C15H9.9, C16A3.11, C16B8.t2, C16B8.t3, C16C10.4, C16D9.11, C17C3.22, C17E4.20, C17G1.9, C17G10.14,
C17H11.2, C17H12.10, C17H12.2, C17H12.31, C17H12.32, C17H12.35, C18A11.13, C18A3.13, C18B12.4, C18B12.9, C18B2.4, C18D11.3, C18E9.5, C18H7.16, C23G10.7, C24D10.4, C24D10.47, C24D10.6, C24G6.10, C24G6.12, C24H11.13, C24H11.2, C24H11.t1, C24H12.4, C25A1.1,
C25A1.15, C25A1.16, C25A11.2, C25F6.10, C25F6.12, C25F6.15, C26B2.7, C26C6.12, C26C6.13, C26C6.14, C26D10.3, C26D10.4, C26E6.16, C26F1.13, C26F1.14, C26F1.3, C27A2.10, C27A2.t1, C27A7.5, C27C12.1, C27C12.4, C27F2.9, C27H6.12, C28A5.7, C28G1.2,
C28G1.9, C28G1.t1, C29A12.1, C29E4.11, C29E4.12, C29E4.13, C29E4.15, C29E6.11, C29E6.13, C29F7.t2, C29H12.2, C30B5.2, C30C11.14, C30E1.9, C30F12.2, C30F12.4, C31E10.5, C31E10.6, C31H2.13, C31H2.6, C31H5.4, C32D5.11, C33A11.2, C33A12.3, C33A12.4,
C33C12.1, C33G3.12, C33G3.t2, C34B4.2, C34B7.1, C34C12.2, C34C12.8, C34D10.1, C34D4.4, C34E10.10, C34F11.16, C34F11.17, C34G6.13, C35C5.14, C35D10.18, C35E7.4, C35E7.6, C35E7.t1, C36A4.12, C36B1.16, C36B7.6, C36E6.2, C36E8.11, C37A2.8, C37A2.t1,
C37A5.12, C37A5.7, C37C3.16, C37C3.2, C37C3.9, C37H5.15, C37H5.16, C37H5.5, C38H2.2, C38H2.4, C39E9.12, C39F7.5, C39F7.7, C40H5.13, C40H5.t1, C41C4.11, C41C4.15, C41C4.9, C41D11.3, C42C1.12, C42D4.18, C42D8.14, C42D8.t1, C43G2.25, C43G2.26,
C43G2.30, C43G2.t1, C45B11.8, C45B11.9, C45B2.6, C45G9.11, C45G9.2, C46C11.5, C46C2.11, C46C2.2, C46C2.8, C46F11.4, C46F11.5, C46H11.6, C47D12.2, C47E8.4, C47G2.3, C47G2.4, C47G2.6, C49A1.10, C49A9.10, C49C3.15, C49C3.6, C49C3.8, C49G7.10,
C49H3.14, C49H3.15, C49H3.3, C50B6.3, C50E3.5, C51E3.12, C51F7.3, C51F7.4, C52E4.14, C52E4.7, C52E4.8, C52G5.t1, C53A5.13, C53B4.3, C53B7.8, C53H9.2, C53H9.3, C54C6.9, C54D10.10, C54D2.14, C54E4.10, C54G4.7, C54H2.10, C55A6.1, C55A6.10,
C56A3.4, C56A3.5, C56C10.15, C56G7.4, cal-1, cal-4, calf-1, calm-1, calu-2, cam-1, cap-1, cap-2, capg-1, car-1, cars-1, cars-2, cas-1, cash-1, cav-2, cbp-1, ccar-1, ccch-1, ccch-3, cccp-1, ccdc-12,
ccdc-47, ccf-1, cchl-1, ccm-3, ccnk-1, cct-1, cct-2, cct-4, cct-5, cct-6, cct-7, cct-8, ccz-1, CD4.11, cdc-14, cdc-42, cdc-48.1, cdc-6, cdc-73, cdk-11.1, cdk-11.2, cdk-12, cdk-2, cdk-4, cdk-5,
cdk-7, cdk-8, cdk-9, cdkr-3, cdl-1, cdr-4, cdt-1, cebp-2, cec-3, cec-5, ced-5, ced-7, ced-9, ceh-100, ceh-20, ceh-38, ceh-39, ceh-74, ceh-92, cel-1, cept-2, cert-1, cest-5.1, cey-2, cfim-1,
cfim-2, cgh-1, chaf-1, chaf-2, chc-1, chch-3, chd-7, chin-1, chk-1, chmp-7, chp-1, chst-1, ciao-1, ciao-2B, cic-1, cids-2, cisd-3.2, cit-1.1, cit-1.2, citk-1, citk-2, ckb-1, ckb-4, cku-80, cla-1,
clec-104, clec-115, clec-126, clec-53, clec-87, clh-5, clic-1, clp-2, clp-4, clpp-1, cls-3, clsp-1, clu-1, cmt-1, cmtr-1, cmtr-2, cnb-1, cnep-1, cnk-1, cnt-1, coa-3, coa-4, coa-5, cogc-2, cogc-4,
cogc-8, coh-1, col-117, col-2, col-3, col-38, col-71, col-72, col-8, com-1, copa-1, copb-2, copd-1, cope-1, copg-1, copz-1, coq-5, cor-1, cox-10, cox-14, cox-4, cox-5A, cox-5B, cox-6A, cox-6B,
cox-7C, cpf-1, cpf-2, cpg-8, cpi-2, cpn-3, cpna-3, cpna-5, cpsf-1, cpt-2, cpz-1, cra-1, crh-1, cri-3, crn-1, crn-7, crt-1, crtc-1, csb-1, csc-1, csn-1, ctf-4, ctnb-1, cts-1, cua-1,
cul-1, cul-3, cul-4, cup-14, cup-15, cwc-15, cwf-19L1, cwf-19L2, cyb-1, cyb-3, cyc-1, cyc-2.1, cye-1, cyk-3, cyk-4, cyl-1, cyld-1, cyn-1, cyn-10, cyn-11, cyn-15, cyn-3, cyn-4, cyn-7, cyn-8,
cyp-13A2, cyp-31A1, cyp-33C4, cyp-33C8, cyp-33C9, czw-1, D1005.10, D1005.4, D1007.15, D1007.20, D1007.22, D1037.1, D1046.10, D1046.11, D1046.2, D1046.6, D1046.t1, D1054.1, D1069.3, D1081.15, D2005.4, D2021.5, D2021.6, D2024.15, D2024.4,
D2030.11, D2030.2, D2030.8, D2089.8, D2092.13, D2096.14, D2096.5, D2096.7, dad-1, daf-10, daf-15, daf-16, daf-18, daf-19, daf-3, daf-31, daf-41, dagl-2, dao-5, dap-1, dbt-1, dcaf-1, dcap-1, dcap-2, dcn-1,
dcp-66, dcs-1, ddb-1, ddo-2, ddp-1, ddx-15, ddx-17, ddx-19, dgk-2, dhc-1, dhfr-1, dhhc-14, dhhc-7, dhhc-9, dhod-1, dhs-11, dhs-13, dhs-2, dhs-25, dhs-8, dib-1, did-2, dif-1, din-1, disl-2,
dkc-1, DL2.1, DL2.2, dlat-1, dlc-1, dld-1, dli-1, dlk-1, dna-2, dnbp-1, dnc-2, dnj-1, dnj-10, dnj-11, dnj-12, dnj-13, dnj-14, dnj-16, dnj-19, dnj-20, dnj-22, dnj-23, dnj-25, dnj-28, dnj-7,
dnj-8, dnj-9, dnpp-1, dnsn-1, dog-1, dohh-1, dot-1.1, dpff-1, dph-2, dph-3, dpm-3, dpsm-1, dpy-11, dpy-22, dpy-23, dpy-27, dpy-30, drap-1, drh-1, drp-1, drr-2, dscc-1, dsh-2, dur-1, dus-2,
dxbp-1, DY3.8, dyf-3, E01A2.9, E01B7.2, E01G4.7, E02D9.1, E02H1.1, E03H4.8, E03H4.9, E04F6.6, eak-7, ears-2, eas-1, eat-6, ech-1.2, ech-2, ech-4, ech-5, ech-6, ecps-1, ect-2, edc-4, eea-1, eef-1A.1,
eef-1A.2, eef-1B.1, eef-1B.2, eef-1G, eef-2, eel-1, eelo-1, eelo-2, efl-1, efr-3, eftu-2, egg-5, egl-21, egl-30, egl-4, egl-44, egl-45, egli-1, ego-2, ehbp-1, eif-1, eif-1.A, eif-2Balpha, eif-2Bbeta, eif-2Bdelta,
eif-2Bepsilon, eif-2beta, eif-2Bgamma, eif-2gamma, eif-3.B, eif-3.C, eif-3.D, eif-3.E, eif-3.G, eif-3.H, eif-3.I, eif-3.J, eif-6, ekl-1, ekl-4, ekl-5, ekl-6, elb-1, elks-1, elmd-1, elo-2, elof-1, elpc-1, elpc-2, emb-1,
emb-27, emb-4, emc-6, emr-1, emre-1, enee-1, enpl-1, enri-1, enu-3.1, enu-3.2, eor-1, epg-2, epg-4, epg-5, epg-6, epg-7, epg-8, erd-2.2, erfa-1, erfa-3, ergi-3, erh-1, eri-5, erm-1, ero-1,
erp-44.1, ess-2, esyt-2, etfb-1, ets-6, evl-14, exo-1, exoc-7, exoc-8, exos-2, exos-4.1, exos-7, exos-8, exos-9, F01D4.5, F01D5.12, F01E11.12, F01G4.4, F01G4.6, F02C12.3, F02D10.14, F02E11.7, F02E9.1, F02E9.3, F07A11.13,
F07A11.15, F07A11.4, F07C3.14, F07E5.5, F07F6.2, F07F6.8, F07H5.5, F08B4.3, F08B6.1, F08B6.6, F08F3.8, F08F8.10, F08G12.3, F08G2.10, F08G2.13, F08G2.4, F08G2.5, F09A5.11, F09B12.5, F09B9.7, F09B9.t1, F09C8.2, F09E10.10, F09E10.14, F09E5.11,
F09E5.18, F09E5.22, F09E5.3, F09E5.9, F09F7.6, F09G2.14, F09G2.2, F09G8.5, F09G8.7, F10D11.2, F10D7.5, F10E7.5, F10E9.11, F10E9.4, F10E9.5, F10E9.7, F10G7.10, F10G7.5, F10G7.9, F11A10.6, F11A10.9, F11C3.1, F11H8.6, F12A10.8, F12F6.11,
F12F6.13, F12F6.14, F12F6.17, F13A7.11, F13A7.12, F13A7.14, F13B12.1, F13C5.1, F13D11.13, F13D11.17, F13D11.9, F13G3.10, F13G3.6, F13G3.7, F13H10.11, F13H10.8, F13H8.2, F14B4.4, F14B4.t1, F14B4.t2, F14F7.6, F14F7.t1, F15B9.14, F15B9.t1, F16A11.13,
F16A11.5, F16B12.6, F17A9.4, F17C11.12, F17C11.15, F17C11.21, F17C11.24, F17C11.4, F17C8.10, F17C8.3, F17E5.2, F17H10.1, F18A1.7, F18A11.3, F18C5.14, F18H3.1, F19B10.1, F19B10.13, F19C6.11, F19C6.2, F19F10.11, F20D1.13, F20D1.15, F20D1.3, F20D12.10,
F20D12.12, F20D6.10, F20G2.7, F20H11.4, F21C10.10, F21C10.3, F21C10.7, F21D5.4, F21D5.7, F21F12.2, F22B3.16, F22D3.4, F22D3.7, F22D6.14, F22D6.8, F22D6.9, F22E12.10, F22E12.9, F22E5.13, F22E5.6, F22F1.3, F22F1.6, F22F1.t7, F22F7.7, F23A7.t1,
F23F1.5, F23H11.4, F23H11.5, F25B4.4, F25B4.7, F25B5.3, F25D1.11, F25E5.1, F25E5.16, F25E5.8, F25F2.1, F25F6.4, F25F6.t1, F25F6.t2, F25G6.9, F25H2.4, F25H8.2, F25H9.7, F26A3.4, F26A3.7, F26D11.1, F26E4.14, F26E4.16, F26E4.4, F26F12.11,
F26F12.15, F26F12.3, F26F2.7, F26F4.14, F26G1.1, F27C1.16, F27C1.17, F27C1.2, F27D4.4, F27D4.7, F28B12.1, F28C1.1, F28C1.12, F28C10.3, F28C6.11, F28D1.13, F28E10.11, F28F8.9, F28H6.4, F29A7.3, F29A7.4, F29A7.6, F29B9.11, F29C4.12, F29C4.t1,
F29G9.10, F29G9.11, F29G9.12, F30A10.16, F30A10.3, F30A10.9, F30F8.5, F30H5.4, F31A3.5, F31D4.2, F31E3.10, F31E8.4, F31F7.5, F31F7.6, F32A11.1, F32B4.t1, F32B5.7, F32B5.9, F32B6.14, F32D8.12, F32D8.13, F32D8.14, F32D8.5, F32E10.10, F32H2.10,
F33A8.11, F33C8.6, F33C8.7, F33C8.9, F33G12.9, F33G12.t1, F33H2.2, F33H2.3, F35A5.8, F35B3.7, F35D11.4, F35F10.1, F35F11.4, F35G12.7, F35G2.3, F35H12.1, F36A2.7, F36A2.9, F36D3.1, F36D4.5, F36G3.3, F36H1.13, F36H1.14, F37A4.1, F37A4.10,
F37A4.2, F37A8.1, F37A8.7, F37C4.5, F37F2.2, F37F2.4, F37H8.6, F38A1.8, F38A5.2, F38B7.15, F38B7.16, F38B7.3, F38E1.6, F38E11.10, F38E11.25, F38E11.9, F38E9.8, F38G1.t2, F38H4.15, F38H4.16, F39B2.14, F39B2.3, F39C12.1, F39G3.3, F39H11.1,
F40A3.6, F40B5.2, F40F11.3, F40F11.5, F40F4.7, F40F8.1, F40F8.11, F40F8.3, F40F9.14, F40F9.15, F41B4.1, F41B4.3, F41B5.1, F41D9.15, F41D9.t1, F41D9.t2, F41D9.t3, F41H10.3, F41H10.4, F42A10.5, F42A9.18, F42A9.8, F42C5.14, F42C5.16, F42C5.4,
F42F12.14, F42F12.t1, F42G8.16, F42H10.2, F43C11.14, F43C11.6, F43E2.1, F43G6.8, F44A2.10, F44A2.t1, F44B9.11, F44B9.8, F44E2.7, F44E2.8, F44E2.9, F44E5.4, F44E5.5, F44E7.13, F44E7.17, F44E7.4, F44E7.5, F44E7.9, F44G4.3, F45B8.9, F45E12.5,
F45E4.6, F45F2.10, F46B6.15, F46C5.9, F46E10.3, F46F2.12, F46F6.6, F46G11.19, F46G11.t1, F46G11.t2, F46H5.2, F46H5.9, F46H6.11, F47B10.11, F47B3.9, F47B7.10, F47B7.11, F47B7.2, F47B8.3, F47D12.9, F47F6.13, F47F6.15, F47G4.13, F47G6.t1, F48A11.4,
F48C1.3, F48G7.4, F49C12.9, F49E8.6, F52B11.5, F52C12.2, F52C9.10, F52C9.t1, F52E10.8, F52H2.14, F52H2.t1, F53A2.9, F53B2.8, F53B3.10, F53B3.12, F53C11.5, F53C3.1, F53C3.6, F53E4.1, F53F4.12, F53F8.5, F53G12.12, F53G12.16, F53H1.3, F53H10.4,
F53H4.4, F54A3.10, F54B11.5, F54C9.12, F54C9.14, F54C9.16, F54C9.17, F54C9.9, F54D10.5, F54D11.4, F54D5.22, F54D5.9, F54D8.6, F54D8.7, F54E4.10, F54E4.13, F54E7.10, F54E7.11, F54H12.9, F54H5.10, F55A11.1, F55A11.10, F55A11.11, F55A11.13, F55A3.7,
F55C10.8, F55F10.1, F55F3.9, F55F8.3, F56A12.8, F56A8.10, F56A8.3, F56B3.11, F56B3.3, F56C11.3, F56C3.t1, F56C9.10, F56D12.10, F56F10.2, F56F3.10, F56F3.11, F56F3.t1, F56G4.6, F56H11.11, F56H9.2, F57A10.2, F57A8.1, F57B10.17, F57B9.1, F57C2.5,
F57G12.1, F57G12.6, F57G12.8, F58A3.6, F58A4.6, F58B3.6, F58D5.5, F58D5.t1, F58F12.1, F58F9.1, F58G1.11, F58H1.3, F59A2.5, F59A2.7, F59A6.11, F59C12.10, F59C12.11, F59C12.9, F59C12.t3, F59C6.15, F59C6.17, F59C6.18, F59C6.19, F59E12.14, F59F5.9,
fahd-1, famh-136, fan-1, farl-11, fars-1, fars-3, fat-3, fat-4, fau-1, fbxa-11, fbxa-13, fbxa-137, fbxa-141, fbxa-150, fbxa-153, fbxa-222, fbxa-3, fbxa-34, fbxa-37, fbxa-63, fbxa-66, fbxa-67, fbxa-76, fbxa-77, fbxa-90,
fbxa-97, fbxb-58, fbxb-72, fbxb-85, fbxb-88, fbxc-19, fbxc-23, fbxc-33, fbxc-41, fbxc-54, fbxl-2, fcd-2, fce-2, fcho-1, fdx-2, fem-1, fem-2, fem-3, fib-1, fipp-1, fipr-17, fitm-2, fkb-1, fkb-2, fkb-6,
fkb-7, fkh-7, flap-1, fli-1, flwr-1, fncm-1, fnta-1, fntb-1, folt-1, frg-1, frm-10, fubl-1, fubl-2, fubl-3, fum-1, fust-1, fzo-1, fzy-1, gad-1, gadr-6, gakh-1, gap-3, garr-1, gars-1, gbas-1,
gbf-1, gck-1, gcl-1, gclm-1, gcn-1, gcn-2, gcna-1, gdh-1, gei-14, gei-17, gex-3, gfi-2, gfi-3, gfl-1, gfm-1, ggtb-1, gid-1, gid-7, gid-8, git-1, gkow-1, gld-3, gldi-1, gldi-2, gldi-4,
gldi-8, gldr-2, glel-1, glit-1, glo-4, glp-4, glr-6, glrx-10, gly-5, gly-7, gly-9, gmn-1, gmpr-1, gmps-1, gna-1, golg-4, golg-5, gon-4, got-2.2, gpap-1, gpb-2, gpc-2, gpi-1, gpr-1, grk-1,
grk-2, grp-1, grwd-1, gsa-1, gskl-1, gsox-1, gsr-1, gss-1, gst-24, gst-27, gst-43, gsy-1, gta-1, gtap-2, gtbp-1, gtf-2E2, gtf-2H3, gtsf-1, gut-2, gyf-1, H06I04.11, H06I04.13, H06I04.8, H06I04.9, H09I01.2,
H10D18.1, H14A12.3, H14A12.8, H14E04.2, H18N23.2, H21P03.7, H35B03.2, H35N09.2, H36N01.1, H36N01.4, H38K22.8, H40L08.1, H41C03.3, hach-1, hacl-1, haf-3, haf-6, haf-7, ham-3, haps-1, har-1, hars-1, hasp-1, hat-1, hcf-1,
hcp-1, hcp-3, hcp-4, hcp-6, hda-11, hda-6, hel-1, hex-3, hgap-1, hgap-2, hgrs-1, hif-1, hil-3, hil-7, him-10, hinf-1, hint-3, hip-1, hira-1, his-24, his-31, his-32, his-37, his-5, his-6,
his-61, his-62, his-67, his-68, his-71, his-72, hlh-30, hmg-1.2, hmg-11, hmg-12, hmg-20, hmg-4, hmgs-1, hmp-1, hop-1, hpo-12, hpo-29, hpo-35, hpo-8, hpo-9, hpr-17, hpr-9, hrg-1, hrpa-1, hrpf-1,
hrpf-2, hrpk-1, hrpr-1, hrpu-1, hrpu-2, hsb-1, hsp-1, hsp-110, hsp-16.2, hsp-16.21, hsp-3, hsp-6, hsp-60, hsp-90, hsr-9, hst-6, htz-1, hut-1, hxk-1, hxk-2, hxk-3, hyls-1, icd-1, icd-2, icln-1,
icmt-1, icp-1, idha-1, idhb-1, idhg-2, ife-2, ife-4, ifet-1, iff-2, iffb-1, ifg-1, ify-1, ikb-1, ile-1, ile-2, ilkp-1, ima-2, ima-3, imb-1, imb-2, imb-3, immp-1, immt-1, imp-2, imph-1,
impt-1, inf-1, ins-39, intk-1, ints-1, ints-11, ints-2, ints-3, ints-4, ints-5, ints-8, ints-9, ipgm-1, ipla-2, ipla-3, ipla-6, ire-1, irg-2, iscu-1, islo-1, isp-1, isw-1, isy-1, itsn-1, ivns-1,
ivph-3, JC8.17, jhdm-1, jmjc-1, jmjd-1.2, jmjd-4, jnk-1, jtr-1, jun-1, K01A11.7, K01A11.8, K01A12.9, K01A12.t2, K01A12.t4, K01A12.t5, K01A2.10, K01D12.18, K01G5.10, K01G5.11, K02A11.10, K02A11.7, K02A4.11, K02A4.3, K02A4.4, K02A4.9,
K02A4.t1, K02A6.3, K02B9.6, K02B9.9, K02C4.2, K02C4.8, K02D10.1, K02D10.3, K02D10.4, K02D10.8, K02E2.11, K02E2.12, K02E2.6, K02F2.11, K02F2.5, K02F2.8, K02F3.2, K03E5.6, K03H1.19, K04B12.2, K04B12.8, K04C1.2, K04C2.10, K04C2.11, K04C2.8,
K04C2.t1, K04C2.t3, K04D7.17, K04F10.1, K04F10.3, K04F10.7, K04G2.15, K04G7.1, K05C4.2, K05C4.7, K06A4.13, K06A4.t1, K06A9.2, K06A9.3, K06H7.2, K06H7.7, K07A1.10, K07A1.15, K07A1.19, K07A1.t1, K07A9.5, K07B1.7, K07C10.2, K07C10.5, K07C10.6,
K07C10.t1, K07C11.14, K07C5.11, K07C5.2, K07D4.2, K07E3.1, K07H8.14, K08B12.6, K08B12.7, K08B5.2, K08D12.3, K08E5.10, K08E7.11, K08E7.12, K08E7.t1, K08F11.6, K08F11.7, K08F4.14, K08F4.3, K08F9.4, K09E9.10, K09E9.8, K09G1.1, K10B2.4, K10B3.5,
K10C3.10, K10C3.13, K10C3.5, K10D2.5, K10H10.11, K10H10.14, K11C4.6, K11D2.4, K11G12.6, K11H12.12, K11H12.13, K11H12.8, K11H3.11, K11H3.9, K11H3.t2, K12F2.3, K12F2.4, K12H4.5, kars-1, kat-1, kbp-1, kbp-3, kbp-4, kbp-5, kcc-2,
kcmf-1, kel-1, kel-3, kgb-1, kin-1, kin-10, kin-20, kin-3, klc-1, kle-2, klp-11, klp-13, klp-15, klp-18, klp-19, klp-20, knl-2, knl-3, kup-1, kvs-3, lact-9, larp-1, larp-5, lbp-9, lcmt-1
